# Thymocytes

Organism: Homo sapiens
Source: PanglaoDB
Organ: Thymus
Germ layer: Endoderm

Canonical markers (22):
- CD1D (CD1d molecule)
- TNF (tumor necrosis factor)
- UCP2 (uncoupling protein 2)
- IL2RA (interleukin 2 receptor subunit alpha)
- CD69 (CD69 molecule)
- CD27 (CD27 molecule)
- CIDEA (cell death inducing DFFA like effector a)
- CD4 (CD4 molecule)
- CD1A (CD1a molecule)
- CD99 (CD99 molecule (Xg blood group))
- NOTCH1 (notch receptor 1)
- CD28 (CD28 molecule)
- CD2 (CD2 molecule)
- TSHR (thyroid stimulating hormone receptor)
- CD38 (CD38 molecule)
- CXCR4 (C-X-C motif chemokine receptor 4)
- TAGAP (T cell activation RhoGTPase activating protein)
- BCL6 (BCL6 transcription repressor)
- EZR (ezrin)
- CD5 (CD5 molecule)
- SLAMF1 (signaling lymphocytic activation molecule family member 1)
- CD8A (CD8 subunit alpha)
